Organism: Gallus gallus
Source: Gene Ontology annotations
Aspect: biological process
Evidence codes: IBA biological aspect of ancestor; IEA electronic annotation; ISS sequence or structural similarity

Genes annotated directly (2):
- BIRC2 (baculoviral IAP repeat containing 2): involved in, IBA
- ADPRHL2 (ADP-ribosylhydrolase like 2): involved in, IEA; ISS

Genes annotated directly: involved in, IEA (4):
CASP8, MUTYH, CAV1, YBX3

GO term: negative regulation of necroptotic process
Any process that decreases the rate, frequency or extent of a necroptotic process, a necrotic cell death process that results from the activation of endogenous cellular processes, such as signaling involving death domain receptors or Toll-like receptors.
Identifier: GO:0060546
Parent terms: is a regulation of necroptotic process; is a negative regulation of programmed necrotic cell death
Regulates: negatively regulates necroptotic process
